# response to L-glutamine

Organism: Mus musculus
Source: Gene Ontology annotations
Aspect: biological process
Evidence codes: ISO sequence orthology

Any process that results in a change in state or activity of a cell or an organism (in terms of movement, secretion, enzyme production, gene expression, etc.) as a result of a L-glutamine stimulus.

Genes annotated directly (1):
- Nqo1 (NAD(P)H dehydrogenase, quinone 1): involved in, ISO

Further genes annotated to more specific terms (3):
Prkn Cyba Cybb

Identifier: GO:1904844
Parent terms: is a response to amino acid; is a response to nitrogen compound; is a response to oxygen-containing compound
Child terms with annotated genes: cellular response to L-glutamine (3)
